Organism: Mus musculus
Source: Enrichr library MGI Mammalian Phenotype 2017
Set type: genes associated with a phenotype

Genes (226):
Abca1, Abl1, Ackr3, Actg1, Actn4, Adam17, Adamts1, Aebp1, Ank1, Anp32b, Apaf1, Arf6, Arhgap35, Arid5b, Arnt2, Arrdc3, Atf4, Atp7a, B4gat1, Bahcc1, Bbs4, Bcl10, Bicc1, Bmp1, Bmp4,
Bmpr2, Brca2, Brd2, Bub1, Cacna1a, Card10, Carm1, Casp3, Casp9, Cavin1, Cdon, Cebpa, Cebpb, Cecr2, Chrd, Chrng, Clec1b, Col12a1, Col4a1, Crebbp, Crim1, Csf2, Cxcl14, Cxcr4, Cyp7a1,
Dhrs3, Dicer1, Dio3, Dnah5, Dnajb9, Dppa4, Dvl2, Egfr, Ehd1, En1, Epha3, Ets1, Eya1, F2rl1, Fancd2, Fbln1, Fbxo11, Fev, Fgfr1, Fkbp1a, Flnb, Fmn1, Fos, Foxi1, Foxp2,
Frem2, Fubp1, Gabra1, Gabrb3, Gabrg2, Gata2, Gcm2, Ghr, Gja1, Cycs, Gnb1, Gpc3, Grb10, Grin1, Grip1, Gys1, Hbegf, Hdac2, Hells, Hip1, Hmox1, Hmx1, Hoxa1, Hspg2, Htt,
Ift27, Ift80, Igf2bp1, Igf2r, Insm1, Irf2bp2, Itgb1, Itgb2, Itgb3, Itpa, Jag2, Jun, Kcmf1, Kdm6a, Khdrbs1, Kitl, Kmt2a, Kras, Lama2, Lbr, Lcp2, Lgr4, Lhx3, Lmo4, Lmx1b,
Lpar1, Lpp, Lrp2, Maf, Magel2, Map3k4, Mapk1, Marcks, Mbd5, Mboat7, Mcm4, Mcph1, Mecom, Mest, Mgrn1, Mllt3, Mrtfb, Mta2, Mtm1, Nek7, Ngfr, Npepps, Nphs2, Nr2f2, Nr3c1,
Nrp2, Nsdhl, Ntf3, Oca2, Orai1, Otx2, P2ry4, Pax6, Pcgf2, Pdgfb, Pdgfrb, Pex10, Pfn1, Phf13, Pias1, Pias4, Pikfyve, Pip4k2b, Pkhd1, Pomc, Ppm1g, Prkd1, Pkd1, Psip1, Ptgs1, Ptpn11,
Rab18, Rad23b, Rfx3, Rpl38, Rxrb, Sall1, Sall2, Scn4a, Sema3c, Sh3pxd2a, Shh, Sirt1, Slc23a1, Slc2a3, Slc35c1, Slc4a2, Slc7a7, Slit2, Smad7, Smarcad1, Snx5, Sox10, Sox18, Sox6, Sp4,
Ssbp2, Stim1, Stk11, Syk, T, Tbx22, Tbx5, Tgfb2, Th, Thra, THUMPD3-AS1, Tnip1, TP53BP2, Traf2, Traf6, Twsg1, Vax1, Vegfa, Vezf1, Wnt2, Wwtr1, Ywhae, Zbtb20, Zfpm1, ZNF274

Gene list: MP:0011090 perinatal lethality, incomplete penetrance
